Organism: Homo sapiens
Source: Rat Genome Database disease ontology annotations
Evidence codes: EXP inferred from experiment; IAGP association of genotype and phenotype

Genes annotated directly (1):
- FIGLA (folliculogenesis specific bHLH transcription factor): EXP from CTD; IAGP from ClinVar; IAGP from OMIM; 2 more

Disease: primary ovarian insufficiency 6
A primary ovarian insufficiency that has material basis in heterozygous or homozygous mutation in the FIGLA gene on chromosome 2p13.
Identifier: DOID:0080863
Synonyms: FIGLA-RELATED CONDITION; POF6; premature ovarian failure 6
Parent terms: is a autosomal dominant disease; is a primary ovarian insufficiency
